Organism: Homo sapiens
Source: Harmonizome dataset Pathway Commons Protein-Protein Interactions
Set type: interacting protein
Association: protein-protein associations from low-throughput or high-throughput protein-protein interaction data
Measurement: association by data aggregation

Genes (1):
NRXN1

Gene list: SYT13
synaptotagmin XIII. This gene encodes a member of the large synaptotagmin protein family. Family members have an extracellular N-terminal transmembrane domain and a cytoplasmic C terminus with two tandem C2 domains (C2A and C2B). Synaptotogmin family members can form homo- and heteromeric complexes with each other. They also have different biochemical properties and developmental profiles, and patterns of tissue distribution. Synaptotagmins function as membrane traffickers in multicellular organisms. Two alternatively spliced transcript variants that encode different protein isoforms have been described for this gene. [provided by RefSeq, Oct 2011] (NCBI Entrez Gene Database, 57586)
Link: http://www.ncbi.nlm.nih.gov/gene/57586
